Organism: Mus musculus
Source: UniBind robust binding sites (part 5 of 6)
Method: ChIP-seq peaks with a well-placed motif match, within 1000 bases of a transcription start site; from most of the collection's experiments

Genes with a site, most supported first, continued:
Tubgcp4, Zscan29, Map1a, Ckmt1, Shf, Slc30a4, Cep152, Cops2, Galk2, Dusp2, Gm52974, Bub1, Ttl, ENSMUSG00000087151, Stk35, Snrpb, Ubox5, Fastkd5, Itpa, Smox, Pak5, ENSMUSG00000085071, Ism1, Bfsp1, Kat14,
Pet117, Zfp133-ps, Polr3f, Dzank1, Crnkl1, Cfap61, A930019D19Rik, Sstr4, Gins1, Tpx2, Ttll9, Pofut1, Plagl2, Nol4l, Dnmt3b, ENSMUSG00000079000, Cbfa2t2, Zfp341, ENSMUSG00000097602, Dynlrb1, Spag4, Cpne1, Rbm12, Gm28036, Aar2,
Ndrg3, Manbal, Tti1, Rprd1b, Zhx3, Mybl2, Pigt, Gm14321, Ptpn1, Pard6b, Nfatc2, Zfp64, Rab22a, Ppp4r1l-ps, Cables2, Mrgbp, Eef1a2, Zfp512b, Tcea2, Myt1, Pkia, Tpd52, Snx16, Ralyl, ENSMUSG00000102215,
Rbis, Ca2, Nceh1, Ghsr, Egfem1, Skil, Mfn1, Fxr1, Gm43077, ENSMUSG00000098795, Mir1897, Sox2, ENSMUSG00000098254, Dcun1d1, ENSMUSG00000085655, Mccc1, Mccc1os, Acad9, Ccna2, Gm42753, Intu, ENSMUSG00000103843, Naa15, Gm37170, Foxo1,
Trpc4, Supt20, Smad9, Ccna1, 4931419H13Rik, Gm43376, Nbea, Gm26671, Commd2, Tsc22d2, Med12l, Gm43570, Arhgef26, Gm26850, Gmps, Rsrc1, Lxn, Trim59, Rapgef2, Gm37892, Pdgfc, Mrpl24, Gpatch4, Sema4a, Gm37584,
Rit1, Syt11, Entrep3, Mir92b, Dpm3, Efna3, Efna4, ENSMUSG00000097004, Gatad2b, ENSMUSG00000105350, Slc27a3, S100a6, Selenbp1, Pi4kb, Arnt, Golph3l, Gm42671, Mcl1, Vps45, Acp6, Phgdh, Zfp697, Wars2, Gdap2, Wdr3,
Ttf2, ENSMUSG00000089916, Gm43241, Gm42679, Tspan2, Tspan2os, ENSMUSG00000089075, Syt6, Hipk1, Inka2, ENSMUSG00000098108, Ampd2, Gm12500, Gm12523, Wdr47, Sass6, Trmt13, Snx7, ENSMUSG00000104703, Pde5a, Tram1l1, Neurog2, Casp6, Gm42449, Aimp1,
Tbck, Gm42874, Ppa2, Gm43254, Gm5105, Unc5c, ENSMUSG00000089737, Dnai3, Ssx2ip, Tmem68, Tgs1, Dpy19l4, Virma, Cibar1, Triqk, Pip4p2, Decr1, Ttpa, Ggh, Ccnc, Usp45, Mms22l, Epha7, Mdn1, Mob3b,
Lingo2, Aco1, Ndufb6, Aptx, Gm12406, Rpp25l, Dctn3, Ccl27a, Phf24, Pigo, Gba2, Rgp1, Hint2, Fam221b, Tmem8b, Reck, Ccin, Frmpd1, Exosc3, Tmod1, Gabbr2, Plppr1, Zfp462, Ctnnal1, ENSMUSG00000085654,
Pakap, Lpar1, Dnajc25, ENSMUSG00000092345, Susd1, Rgs3, Trim32, Rasef, ENSMUSG00000085034, Ptprd, Mpdz, Acer2, Gm49890, Cdkn2a, ENSMUSG00000081987, Tm2d1, ENSMUSG00000088548, Ror1, Leprot, Mier1, Dnai4, Slc35d1, Oma1, ENSMUSG00000092723, Lrp8,
Lrp8os3, Cpt2, Tut4, Osbpl9, Cmpk1, Gm24045, Cyp4x1, Cyp4x1os, ENSMUSG00000028700, Mast2, Tesk2, Mutyh, Toe1, Zswim5, Rnf220, ENSMUSG00000087228, Slc6a9, St3gal3, Ptprf, Hyi, Elovl1, Cdc20, Svbp, Ccdc30, Scmh1,
Exo5, Inpp5b, 1700125G02Rik, Dnali1, Snip1, Grik3, Oscp1, Lsm10, Stk40, Ago3, Ago4, Smim12, Csmd2, Zfp362, Ak2, Nhsl3, Zbtb8a, Bsdc1, Marcksl1, Adgrb2, Rab42, Snora44, Smpdl3b, Paqr7, Nipal3,
Fuca1, Lypla2, Pithd1, Id3, Hspg2, Sh2d5, Pink1, ENSMUSG00000098364, Cda, Atp13a2, Spen, Gm13059, Fhad1, Zfp933, 2510039O18Rik, Pgd, Ctnnbip1, Gm24381, Zbtb48, Gpr153, Tprg1l, Hes5, Gm20421, Cfap74, Ccnl2,
Ints11, Cptp, 9430015G10Rik, Gatad1, Sri, Crot, ENSMUSG00000099209, Gm37153, Sema3a, Gm42675, Cacna2d1, Gm29254, Srpk2, Rint1, Kcnh2, Abcb8, Gbx1, Kmt2c, 9530036O11Rik, Shh, Nom1, Tyms, Dpysl5, Agbl5, Cgref1,
Abhd1, Mpv17, Eif2b4, Snx17, Ppm1g, Zfp512, ENSMUSG00000106950, Slc4a1ap, Supt7l, AI839979, Slbp, ENSMUSG00000106834, ENSMUSG00000106896, Letm1, Gm43458, Rgs12, Lrpap1, Tmem128, Zfp518b, Rab28, ENSMUSG00000029089, Gm42461, Adgra3, Gm42460, Ccdc149,
8030423F21Rik, Smim20, Nwd2, Rell1, C030018K13Rik, Nsun7, Apbb2, Limch1, ENSMUSG00000082420, Gm43282, Phox2b, Commd8, Usp46, Snora26, Dancr, Gm43416, Lnx1, Exoc1, Cracd, ENSMUSG00000103529, Rest, Igfbp7, Epha5, Adamts3, Mthfd2l,
Fras1, Fgf5, Prkg2, Vamp9, Wdfy3, Ptpn13, Sparcl1, Pkd2, Lrrc8b, ENSMUSG00000105826, Zfp326, Zfp644, Gm28039, Tgfbr3, Ephx4, Gm42902, Ccdc18, ENSMUSG00000104904, ENSMUSG00000072769, Atp5me, ENSMUSG00000118523, Dgkq, Zfp605, Galnt9, Ep400,
Gm15559, Ttc28, C130026L21Rik, ENSMUSG00000099010, Miat, Sez6l, ENSMUSG00000106191, Sgsm1, Mmab, Mvk, Tchp, Ankrd13a, 4930515G01Rik, 2210016L21Rik, Sppl3, Cabp1, ENSMUSG00000081282, Prkab1, Suds3, ENSMUSG00000086047, Plbd2, Slc8b1, Drc10, Tpcn1, Trafd1,
Gm42020, Aldh2, Gm42879, Morn3, Setd1b, Psmd9, Zcchc8, Hip1r, Atp6v0a2, Gm42838, Ncor2, Gm43752, Slc15a4, Gm43474, Glt1d1, Rimbp2, Nupr2, Gusb, Gm28616, Clip2, Gm42884, Vps37d, Sh2b2, Serpine1, Mir8116,
ENSMUSG00000090873, Zkscan1, Zscan21, Zfp68, Gm42815, ENSMUSG00000098690, Micall2, Chst12, Gna12, Zfp853, Ints15, Gm42501, Fam220a, Smim10l3, Usp42, Ccz1, ENSMUSG00000093856, Bri3, Gpr12, Slc46a3, Wdr95, B3glct, Gm43690, Gng11, Bet1,
Sgce, Peg10, Dync1i1, A430035B10Rik, Ica1, Samtor, Mdfic, Tes, Gm15473, Cav2, Tspan12, Gm30270, Tmem229a, Gpr37, Pot1a, Zc3hc1, 1700012C14Rik, Mkln1, Mkln1os, Podxl, Gm43154, D630045J12Rik, Casp2, Zyx, Gm44284,
Cul1, ENSMUSG00000052241, Ezh2, Rny1, Zfp282, Zfp956, Zfp746, Krabd3, Gm16630, AI854703, Mir148a, Hoxa1, Hotairm1, ENSMUSG00000098537, Creb5, Nod1, Ggct, Gars1, Pyurf, Gprin3, Atoh1, Gm44770, Atoh8, Particl, Tgoln1,
Kcmf1, ENSMUSG00000107440, Gcfc2, Mrpl19, Tacr1, Bola3, Emx1, Fbxo41, Alms1, Timcc, H1f10, Gm5577, ENSMUSG00000106591, Ruvbl1, Kbtbd12, Gm15612, Mcm2, Tpra1, Slc41a3, Ccdc174, Gm44712, Slc25a26, Suclg2, Tafa1, Frmd4b,
Foxp1, Gm33201, Rybp, Lrrn1, Arl8b, Edem1, Grm7, Gm20387, Oxtr, Cpne9, Tada3, Arpc4, Vgll4, Timp4, Marchf8, Gm44957, Rassf4, Zfp637, Hnrnpf, Adipor2, Ccdc77, Usp18, A2m, Rimklb, Foxj2,
Gm26826, Atn1, Gm45234, Spsb2, Ing4, Gm44597, Iffo1, Cd9, ENSMUSG00000101162, Ano2, Cracr2a, ENSMUSG00000107060, Tspan9, Dusp16, Crebl2, Ptpro, 5330439B14Rik, Cmas, Etnk1, Gm26666, Rassf8, Tm7sf3, Stk38l, Ppfibp1, Far2,
ENSMUSG00000086777, Tmtc1, Mir935, Gm45069, ENSMUSG00000109080, Zfp582, Gm20715, Zfp772, Zfp324, Ube2m, Mzf1, Ehd2, Tmem160, Pnma8c, Ppp5c, Hif3a, Ccdc61, Gipr, ENSMUSG00000097266, Clptm1, Apoe, Ethe1, Zfp575, Tmem145, Hnrnpul1,
Pld3, 2310022A10Rik, Zfp60, Zfp59, Psmc4, Supt5, Gm44710, Pak4, Fbxo27, Gm26604, Zfp940, Gm26554, Zfp260, Zfp382, 1700020L13Rik, Wdr62, Scn1b, Gm10640, Uba2, Gpatch1, Rhpn2, Pdcd5, Gm38285, Gm33989, AW146154,
Gm20449, Zfp141, Zfp175, Gm44818, Clec11a, Nr1h2, Irf3, Bcl2l12, Gm45713, Flt3l, Trpm4, Ftl1, ENSMUSG00000110350, Gm45437, ENSMUSG00000110357, Grin2d, Odad1, Abcc8, E2f8, Gm2788, Gas2, Tubgcp5, Cyfip1, Gm44508, Nipa1,
Tars3, Gm44946, Nr2f2, Mctp2, Gm44686, Gm44738, 1500012K07Rik, Isg20, Vps33b, 2900076A07Rik, Stard5, Gm16638, Tlnrd1, Gm45159, Gm45161, Dlg2, Fam181b, ENSMUSG00000108532, Gab2, Aqp11, Pold3, Trim68, Syt9, Ric3, Trim66,
Tmem9b, 4930431P19Rik, Swap70, Rnf141, Dkk3, Plekha7, ENSMUSG00000108650, Arl6ip1, Uqcrc2, Gm45112, Scnn1g, Ndufab1, Dctn5, Palb2, Gm45847, Gm45846, Arhgap17, Nsmce1, Gsg1l, Rabep2, Sh2b1, Ppp4c, Tlcd3b, Doc2a, Sez6l2,
Asphd1, Zfp768, Prr14, Gm45204, Prss36, Plpp4, Fgfr2, Nsmce4a, Htra1, Abraxas2, Zranb1, Dhx32, Fank1, Insyn2a, Ptpre, Mgmt, Dpysl4, Pwwp2b, Inpp5a, Adgra1, Sprn, Zfp941, Sigirr, Rassf7, Ifitm10,
ENSMUSG00000099240, Tnfrsf22, Tnfrsf23, Camsap3, Snapc2, Abhd13, 4833411C07Rik, ENSMUSG00000109291, 3930402G23Rik, 9530052E02Rik, Col4a1, Col4a2, ENSMUSG00000084783, Naxd, Gm33175, F10, Gas6, Erich1, ENSMUSG00000074461, Csmd1, Gm21769, 2610005L07Rik, Ikbkb, Adam9, Tm2d2,
Plekha2, ENSMUSG00000110148, Ash2l, Dusp26, Pofut3, LOC139432820, Frg1, Sorbs2, Ccdc110, Helt, ENSMUSG00000100706, Galnt7, ENSMUSG00000110289, BC030500, Galntl6, Palld, Ddx60, Gm45418, Spock3, Gm24580, Cpe, Zfp930, ENSMUSG00000111594, Lpar2, Hapln4,
Nr2c2ap, Pgpep1, Mpv17l2, Kcnn1, Nr2f6, Ankle1, Ano8, Jak3, Zfp709, Hmgxb4, Mcm5, Tmem184c, ENSMUSG00000094594, Noazfp, ENSMUSG00000074215, C330011M18Rik, D8Ertd738e, Nacc1, Rad23a, Calr, ENSMUSG00000087685, ENSMUSG00000003812, Trir, Wdr83, Wdr83os,
Orc6, Vps35, Gpt2, Neto2, Mir8109, Zfp423, Cyld, Gm45640, Amfr, ENSMUSG00000110524, Cx3cl1, Usb1, Zfp319, Ndrg4, Slc38a7, Cdh8, A330008L17Rik, Gm45711, Cmtm1, Terb1, Hsf4, Tmem208, Fbxl9, Tppp3, Ctcf,
Psmb10, Vps4a, Gm16208, Wwp2, Aars1, Cfdp1, Adat1, Cntnap4, Gm26994, Maf, Dynlrb2, Hsd17b2, Hsbp1, Zdhhc7, A130014A01Rik, A330074K22Rik, Foxf1, Zfp469, Rnf166, Ctu2, 2810013P06Rik, Rpl13, ENSMUSG00000064450, Gm16237, Map10,
Rbm34, Nrp1, Mir1903, Cep57, Fam76b, Slc36a4, Fat3, Zfp558, Zfp846, Fbxl12os, Gm48069, Shfl, Dnmt1, S1pr2, Gm26592, Cdc37, Cdkn2d, Yipf2, Timm29, Elavl3, Zfp810, Bmper, Gm47772, Gm25346, Opcml,
Gm47716, Tmem218, Ccdc15, Zfp202, Clmp, ENSMUSG00000093745, Oaf, Cbl, Bcl9l, Tmem25, Gm48702, Atp5mg, ENSMUSG00000111082, ENSMUSG00000110997, Pcsk7, Rnf214, Sidt2, Gm8863, Htr3a, Pou2af2, Fdx1, 4930550C14Rik, Slc35f2, Dmxl2, Idh3a,
Mir5710, Ireb2, Ptpn9, Ppcdc, Cplx3, Csk, Edc3, Arid3b, ENSMUSG00000103486, Smad3, Rpl4, Zwilch, Snapc5, Rab11a, Ints14, Dapk2, Ca12, Aph1c, Gm17098, M5C1000I18Rik, C2cd4b, Ice2, Bnip2, Gm28731, Rfx7,
4930509E16Rik, Ccpg1, Pierce2, Onecut1, Mto1, Gm17324, Senp6, Hmgn3, ENSMUSG00000056031, 9430037G07Rik, Slc9a9, Paqr9, Trpc1, Clstn2, Copb2, ENSMUSG00000051074, Faim, Mras, Dbr1, Dzip1l, ENSMUSG00000057710, Amotl2, Aste1, Nek11, Rad54l2,
Dock3, ENSMUSG00000092963, Tusc2, Camkv, Gm37974, Traip, Inka1, Rnf123, Gpx1, Mir191, Uqcrc1, Nbeal2, Mir128-2, Arpp21, Gm36367, Pdcd6ip, 4930520O04Rik, Glb1, Tmppe, Trim71, Tgfbr2, Plcd1, Gm24044, 5830454E08Rik, Gm34425,
Zbtb47, ENSMUSG00000097820, Klhl40, Gm47108, Gask1a, Snrk, Abhd5, 9530059O14Rik, Zfp445, ENSMUSG00000097322, Zfp660, ENSMUSG00000110834, Gm26618, Usp27x, Gm14379, Tfe3, Gm6787, Tbc1d25, Rpgr, Tspan7, Gm14493, Med14, Gm14634, Jade3, Septin6,
Zbtb33, Stag2, Utp14a, ENSMUSG00000087365, Fhl1, Hapstr2, Sox3, Slitrk4, Cetn2, Nsdhl, Haus7, Bcap31, Abcd1, Emd, ENSMUSG00000015290, Tbl1x, Gk, Pola1, Zfx, Arhgef9, Yipf6, Igbp1, Zmym3, Phka1, Cenpi,
Rpl36a, Armcx4, B230119M05Rik, Tceal8, Zcchc18, Rbm41, Acsl4, Lrch2, Tro, Fgd1, Tspyl2, Klf8, Ubqln2, Sat1, Prdx4, Cnksr2, Eif1ax, Pdha1, Nhs, Txlng, ENSMUSG00000086695, Ddx3y, Gm16041, Npbwr1, ENSMUSG00000102706,
Gm19026, St18, Sgk3, Ppp1r42, ENSMUSG00000095780, Gm38005, A830018L16Rik, Msc, ENSMUSG00000054493, Kcnb2, Gm45784, Gm28756, Mir206, Lincmd1, Gm20587, Tmem14a, Gm26866, B3gat2, ENSMUSG00000103004, Ptpn18, 1110002O04Rik, Uggt1, Lman2l, ENSMUSG00000087589, Vwa3b,
Inpp4a, ENSMUSG00000102231, Mgat4a, Gm16151, Aff3, Tbc1d8, Gm16894, Slc9a2, ENSMUSG00000053640, ENSMUSG00000097063, Fhl2, Gulp1, Slc40a1, Gm29453, Myo1b, Mfsd6, Inpp1, Mstn, Asnsd1, Gm28551, Asdurf, Gtf3c3, Ankrd44, Satb2, ENSMUSG00000087022,
Maip1, Tyw5, Aox1, Aox3, Aox4, Clk1, Sumo1, Ica1l, ENSMUSG00000103215, Gm11587, ENSMUSG00000089546, Pard3b, Gm37205, Zdbf2, ENSMUSG00000092705, Fzd5, Plekhm3, Unc80, Myl1, Gm16076, Erbb4, Vwc2l, Bard1, Mreg, ENSMUSG00000094655,
Smarcal1, Igfbp2, Igfbp5, Gm29358, Catip, Wnt6, Ihh, Glb1l, Stk16, Asic4, Stk11ip, Slc4a3, Gm28387, Rnf228, Sgpp2, Scg2, Serpine2, Dock10, Gm37210, Pid1, Dner, Mir5126, 4933407L21Rik, B3gnt7, Gm28626,
ENSMUSG00000101328, Nppc, Gm37447, Efhd1, Efhd1os, Ngef, Neu2, Dgkd, Gm19582, Ugt1a6a, Gm38130, Sh3bp4, Drc11, 4930434B07Rik, Gm38277, Rab17, Scly, Erfe, Gm29099, ENSMUSG00000100781, ENSMUSG00000101995, B230216N24Rik, ENSMUSG00000096085, Cdh20, Cdh7,
Cntnap5a, Gm17916, Nifk, ENSMUSG00000101179, Ptpn4, Tmem177, Cfap221, Sctr, C1ql2, En1, Dpp10, Lypd1, Tmem163, Map3k19, Rab3gap1, Mcm6, Cd55, ENSMUSG00000085526, Slc45a3, Gm29103, Cntn2, Mdm4, Gm29257, Atp2b4, Optc,
Gm1627, Klhl12, Gm37935, Gm26783, Ptprv, Gm26642, Elf3, Lmod1, Shisa4, Nr5a2, 2310009B15Rik, ENSMUSG00000099808, Kcnt2, Gm29170, Rgs13, Brinp3, Gm29514, Ptgs2, Ptgs2os, Hmcn1, ENSMUSG00000102095, Tsen15, Gm15479, Apobec4, 4930452N14Rik,
4930532M18Rik, Cacna1e, Lhx4, Fam163a, Tdrd5, ENSMUSG00000103705, Soat1, Tor3a, Astn1, ENSMUSG00000103971, Tnr, Gm37731, Mrps14, Ankrd45, Tnfsf18, Fmo1, Prrx1, Scyl3, Ccdc181, 4930568G15Rik, Sft2d2, Gm16565, ENSMUSG00000102363, Gm37856, ENSMUSG00000091393,
Uck2, Lmx1a, Pbx1, Rgs4, Ccdc190, Gm15852, Gm6345, Olfml2b, Mpz, Sdhc, Pex19, ENSMUSG00000092085, Casq1, Atp1a2, Kcnj9, Kcnj10, Or10aa1, Exo1, Gm26801, Zbtb18, Kif26b, Gm37033, Gm37267, Lin9, Gm38293,
Ephx1, Fbxo28, Disp1, Hlx, Gm37272, 1700023G09Rik, Spata17, Gpatch2, Gm55759, Esrrg, Kcnk2, ENSMUSG00000104507, Ptpn14, Vash2, Spata45, Batf3, Lpgat1, Gm26203, Nek2, Gm38037, ENSMUSG00000097416, Gm10516, Kcnh1, Gm15867, Sertad4,
Syt14, Hsd11b1, Cd34, Akap12, Esr1, Mtrf1l, Nup43, B430219N15Rik, Ust, ENSMUSG00000053980, ENSMUSG00000112162, ENSMUSG00000101621, Adgb, Stx11, ENSMUSG00000098635, Gm48843, Adgrg6, ENSMUSG00000111888, B230364G03Rik, Gm47710, Txlnb, Abracl, Ccdc28a, ENSMUSG00000096977, Nhsl1,
Hebp2, Perp, Il20ra, Slc35d3, Mtfr2, Pde7b, Myb, H60b, Eya4, ENSMUSG00000080486, Slc18b1, Ccn2, Enpp1, ENSMUSG00000112597, Akap7, Gm36908, Tmem200a, Arhgap18, Ptprk, Gm48159, Cenpw, Rsph4a, Gm48045, Calhm6, Tspyl4,
Nt5dc1, ENSMUSG00000111055, Gm16364, Ddo, Zbtb24, Mical1, ENSMUSG00000090708, Ccdc162, Scml4, ENSMUSG00000111293, Pdss2, Prdm1, Popdc3, Gm15934, Popdc1, Gpx4-ps2, Vgll2, Dcbld1, Gm47644, Gja1, ENSMUSG00000112327, Pkib, Smpdl3a, Edar, Mcu,
ENSMUSG00000071280, Chst3, ENSMUSG00000077090, Vsir, Adamts14, Pald1, Tysnd1, Aifm2, Mir7662, Stox1, ENSMUSG00000088674, Atoh7, 1110002J07Rik, Gm26576, Egr2, Slc16a9, Pcdh15, Rsph14, Gm40692, Bcr, Lrrc75b, Mmp11, Gm35721, Col18a1, Lrrc3,
Trpm2, ENSMUSG00000055704, Gm30400, C2cd4c, Fgf22, Gm48495, Cnn2, Abca7, Arhgap45, Sbno2, Efna2, Plk5, ENSMUSG00000089228, Abhd17a, Gm29093, Btbd2, Tmprss9, Diras1, Gm16099, ENSMUSG00000090230, Mfsd12, Tektip1, Gm16104, Celf5, Tle5,
Zfp873, Gm4924, Glt8d2, 1700028I16Rik, Eid3, ENSMUSG00000088270, Aldh1l2, Ckap4, ENSMUSG00000089451, Ano4, Scyl2, 1500026H17Rik, Bltp3b, Gm47084, ENSMUSG00000098394, ENSMUSG00000099136, Rmst, Nedd1, Mir1931, Elk3, Amdhd1, Ccdc38, Ntn4, Usp44, Gm16155,
Tmcc3os, Plxnc1, Gm33377, Poc1b, Galnt4, Gm48768, Gm35722, Alx1, Lrriq1, Lin7a, Pawr, Gm36283, ENSMUSG00000105768, ENSMUSG00000112260, E2f7, Gm28592, ENSMUSG00000089934, Lgr5, Kcnmb4, Kcnmb4os2, Rab3ip, ENSMUSG00000112627, ENSMUSG00000112535, Grip1, Grip1os3,
Irak3, Hmga2, ENSMUSG00000112716, Msrb3, ENSMUSG00000086522, Gm48435, Rassf3, Gm35696, Gm35865, Srgap1, Lrig3, Arhgef25, Dtx3, F420014N23Rik, Pip4k2c, Kif5a, Dctn2, Gli1, Inhbe, R3hdm2, ENSMUSG00000087163, Zbtb39, Prim1, Baz2a, Rbms2,
Cnpy2, Ankrd52, ENSMUSG00000088393, Erbb3, Ikzf4, Gm26876, Suox, Ormdl2, Sarnp, Gm31793, Pik3ip1, Gm12592, Limk2, ENSMUSG00000084310, Mtfp1, Sec14l2, Rnf215, Lif, Ascc2, Gas2l1, Mrps24, Polm, Tmed4, Adcy1, Ikzf1,
ENSMUSG00000085652, Grb10, Cobl, Etaa1, ENSMUSG00000086468, Vps54, Otx1, Gm12052, B3gnt2, Zrsr1, Commd1, Commd1b, Papolg, ENSMUSG00000084769, ENSMUSG00000032985, Cimip6, Acyp2, ENSMUSG00000083990, Gpr75, Rhbdf1, Gm12111, Tlx3, Gm12116, Kcnip1, Slit3,
Fbll1, Rars1, Wwc1, ENSMUSG00000084129, Gabra1, Gm12148, Slu7, Ttc1, Il12b, Gm37695, Thg1l, Sox30, Adam19, Nipal4, Cyfip2, Sgcd, Or2v1, Mrnip, Gm26542, Adamts2, ENSMUSG00000085564, Grm6, Zfp354a, ENSMUSG00000072982, Col23a1,
N4bp3, D930048N14Rik, Tcf7, Fstl4, Zcchc10, ENSMUSG00000049427, Sowaha, ENSMUSG00000054450, Kif3a, A430108G06Rik, Acsl6, Gm2a, ENSMUSG00000086020, Sap30l, 2010001A14Rik, Mrpl22, Wnt9a, Zfp867, ENSMUSG00000098349, Gm12273, Ncor1, Trpv2, Lrrc75a, Mmgt2, ENSMUSG00000086677,
ENSMUSG00000085113, Hs3st3a1, Elac2, Arhgap44, Tmem220, Adprm, Sco1, Usp43, ENSMUSG00000055134, Slc25a35, Rangrf, Kcnab3os, Chd3, Tmem88, Kdm6bos, Kdm6b, Efnb3, Chrnb1, Plscr3, Ybx2, Phf23, Med11, 4930544D05Rik, Derl2, Mis12,
Smim48, Pitpnm3, Tekt1, Ccdc92b, ENSMUSG00000093164, Mir22, Slc43a2, Doc2b, Liat1, Rflnb, Bhlha9, Ankrd13b, Abhd15, Sez6, Flot2, Fam222b, Rpl23a, ENSMUSG00000065676, Rab11fip4, Atad5, Rnf135, 5730455P16Rik, Tmem98, Rad51d, ENSMUSG00000082726,
Rasl10b, Mmp28, Hnf1b, Lhx1, Lhx1os, Ca4, Chct1, Tbx2, ENSMUSG00000069785, Brip1, Brip1os, Gm26439, Smg8, ENSMUSG00000088184, ENSMUSG00000098641, ENSMUSG00000104896, Septin4, Tspoap1, ENSMUSG00000018378, Ca10, Mycbpap, Acsf2, Mrpl27, Eme1, Ppp1r9b,
Itga3, Dlx3, Dlx4, Nxph3, Ngfr, Igf2bp1, Gm29202, Gm37179, Hoxb9, Sp2, Scrn2, Mrpl10, Lrrc46, Osbpl7, Gm11574, ENSMUSG00000084936, Gm11592, Npepps, Socs7, Mir6927, B230217C12Rik, Fbxo47, Gm11630, Gm20644, Neurod2,
Stard3, 1700003D09Rik, Ikzf3, Med24, Top2a, Gm11940, A830036E02Rik, Kcnh4, Atp6v0a1, Coasy, Rdm1, ENSMUSG00000065767, ENSMUSG00000064702, ENSMUSG00000065251, Tmub2, Mir6930, Fam171a2, Kif18b, Plcd3, Acbd4, Fmnl1, ENSMUSG00000092371, Lyzl6, Cdc27, Myl4,
Itgb3, Gm11622, Mrc2, Ace, Limd2, ENSMUSG00000075480, Ern1, Helz, ENSMUSG00000059706, ENSMUSG00000098991, ENSMUSG00000084978, Cep112, Rgs9, Gm15642, Kcnj16, ENSMUSG00000087259, Sstr2, Sdk2, Dnai2, Armc7, Mif4gd, Caskin2, Recql5, Sap30bp, Sphkos,
Mxra7, Mgat5b, Gm11731, Syngr2, Gm20708, Afmid, Tk1, Tha1, Nptx1, Gm11762, Cep131, Mir6935, Notum, Gps1, Rfng, Kif3c, Pfn4, Fam228b, Fkbp1b, ENSMUSG00000112694, Sdc1, ENSMUSG00000096940, Matn3, 1700022H16Rik, Rdh14,
Rad51ap2, 4921511I17Rik, Gm48558, Gm36495, Cimip5, Gm22748, Gm48398, Taf1b, Grhl1, Cys1, Rrm2, ENSMUSG00000113669, Gm47713, 4930480M12Rik, Gm4166, Gm31508, Sntg2, ENSMUSG00000100674, ENSMUSG00000112665, Tmem18, Lamb1, ENSMUSG00000092931, Gm16267, Twist1, Hdac9,
Tspan13, Gm40392, ENSMUSG00000113343, Lrrn3, Gm33680, Nova1, Gm36971, Gm40418, Prkd1, Coch, Ap4s1, Nubpl, 1700104L18Rik, Baz1a, Gm20403, Psma6, Insm2, Mbip, Ttc6, Fancm, Gm47870, Cdkl1, ENSMUSG00000020992, Gm3086, Dact1,
Gm47556, Six4, Mnat1, Cdc50b, Prkch, Gm8075, Syt16, Sertad4b-ps, Gm39473, Kcnh5, Syne2, Esr2, Plekhg3, Mir5135, Sptb, Rab15, Pigh, Arg2, Rdh11, Zfyve26, Exd2, Ccdc177, Acot5, Dnal1, Zfp410,
Gm47484, Fam161b, Coq6, Syndig1l, Zc2hc1c, Tmed10, Gm47819, ENSMUSG00000113249, Flvcr2, Gm48008, Esrrb, Zdhhc22, Tmem63c, Tmed8, Samd15, Ahsa1, Vipas39, ENSMUSG00000106561, Ism2, 4930473H19Rik, Tshr, Cep128, ENSMUSG00000086689, Gm21051, Gm18500,
Gm48062, Eml5, Ttc8, Gm47177, ENSMUSG00000114190, Gm47207, Gm10432, Ttc7b, Dglucy, Gpr68, Fbln5, Rin3, Lgmn, Fam181a, Gm29508, Otub2, Gsc, ENSMUSG00000114826, Syne3, Tunar, Gm17033, Hhipl1, Gm16596, Begain, Meg3,
ENSMUSG00000098990, Mir3071, Mir136, ENSMUSG00000112940, Gm34785, Mir1247, Dio3os, Gm26912, Gm15995, Klc1, Mir203, A730018C14Rik, B020018J22Rik, Akt1, Zbtb42, Cep170b, Tmem121, Vipr2, Dnah11, ENSMUSG00000096107, Edaradd, Gpr137b-ps, Gpr137b, Gm18856, Tbce,
Ggps1, Arid4b, Gli3, ENSMUSG00000097806, Rala, ENSMUSG00000113528, Vps41, Zkscan3, Nkapl, H3c10, H4c12, H3c11, Mir1983, Prss16, H2bc11, H2ac11, ENSMUSG00000105433, Gm11333, Btn2a2, H3c4, ENSMUSG00000088030, ENSMUSG00000104997, Hfe, H1f2, H3c3,
Carmil1, Gmnn, 2610307P16Rik, Mboat1, Agtr1a, Exoc2, ENSMUSG00000056257, ENSMUSG00000085620, A530084C06Rik, Foxc1, Gm47065, Pxdc1, Gm48703, Rpp40, Gm48746, Gm48767, ENSMUSG00000114851, ENSMUSG00000114708, ENSMUSG00000100760, ENSMUSG00000114665, Gm47754, Bmp6, Gm47348, Gm47039, ENSMUSG00000114662,
Mak, Elovl2, ENSMUSG00000100071, Phactr1, ENSMUSG00000112983, Rnf182, Gm33630, Dtnbp1, Rbm24, Kif13a, Rnf144b, ENSMUSG00000114810, Id4, A330048O09Rik, ENSMUSG00000113037, Barx1, Phf2, ENSMUSG00000086889, Nxnl2, S1pr3, Sema4d, Syk, Ror2, Gm48623, Simc1,
Tspan17, Fgfr4, Pfn3, Fam193b, Ddx46, Gm47071, Slc25a48, Tgfbi, 1700066J03Rik, Kif27, ENSMUSG00000114208, Golm1, Gm3325, ENSMUSG00000076246, Zfp935, Zfp1008, ENSMUSG00000095020, Platr25, Gm47602, Gm30709, Cdc14b, Zfp369, Zfp759, Zfp455, Zfp595,
Zfp874b, Zfp748, 9430065F17Rik, Zfp729b, Zfp85, Zfp493, Zfp273, Adcy2, Med10, Adamts16, Gm36529, Irx2, ENSMUSG00000093587, Slc12a7, Nkd2, Trip13, Brd9, Pdcd6, Zfp72, Zfp825, Gm49763, Gm47469, Ell2, ENSMUSG00000114125, Mctp1,
Slf1, 2210408I21Rik, 3110006O06Rik, ENSMUSG00000114639, Gm8447, Gm17750, Vcan, Ankrd34b, ENSMUSG00000090907, Lhfpl2, Gm15907, Gm32351, Gm48730, Sv2c, ENSMUSG00000100475, Poc5, Fam169a, 5330416C01Rik, Arhgef28, Foxd1, Gm807, Ocln, Cenph, Ccnb1, Shisal2b,
Rnf180, Elovl7, Mir1904, ENSMUSG00000109853, Mier3, Setd9-ps, Gm15324, Gm15322, Mir449c, Cdc20b, Gpx8, Gzmk, Ndufs4, Fst, Gm47040, Mocs2, Itga1, Gm49395, Emb, Gm17509, Hcn1, Fgf10, Nnt, ENSMUSG00000116207, ENSMUSG00000094634,
Gm3411, Gm10406, Pxk, Gm48603, Thoc7, Psmd6, Gm47794, Rarb, Gm48162, Ube2e1, Gm2237, Gm30108, Zfp503, Kcnma1, 4930519K11Rik, Dlg5, Zcchc24, Anxa11, Pde12, ENSMUSG00000096052, Il17rd, ENSMUSG00000109849, ENSMUSG00000097002, Gm48005, Il17rb,
Chdh, Rft1, Capn7, Timm23, Parg, Vstm4, ENSMUSG00000115523, Gdf10, Gm7778, Gprin2, ENSMUSG00000115431, ENSMUSG00000089021, Tspan14, ENSMUSG00000089901, Psmc6, Gm15222, Cgrrf1, ENSMUSG00000061510, Gm18811, Lgals3, Dlgap5, Gm41148, Otx2, Slc35f4, Gm37194,
Rnase10, Rnase4, Ang, ENSMUSG00000114985, ENSMUSG00000115280, Arhgef40, Gm43766, Sall2, Gm4742, Trdv1, Rem2, Ajuba, Bcl2l2, Gm20521, Slc22a17, ENSMUSG00000100162, Pck2, Psme1, Emc9, Rnf31, Psme2, Tinf2, Gm49067, Nynrin, Cbln3,
Khnyn, Sdr39u1, Eef1akmt1, 1700039M10Rik, Cab39l, Setdb2, Cdadc1, Mtmr6, Spata13, Ebpl, Trim13, Neil2, Mtmr9, Fbxo16, Pbk, ENSMUSG00000114618, ENSMUSG00000057913, Pnma2, Gm38409, Dock5, ENSMUSG00000114621, Nefm, Gm49417, Lgi3, Reep4,
Hr, Lpar6, Htr2a, Siah3, Serp2, Gm6994, Kbtbd6, Dach1, Gm41230, Gm49237, ENSMUSG00000053821, D130079A08Rik, Pou4f1, ENSMUSG00000115548, ENSMUSG00000092664, Gm48972, Mir17hg, Dct, Sox21, Sox21os1, Gm32093, 1700044C05Rik, Gm22379, ENSMUSG00000115146, ENSMUSG00000097903,
Stk24, Nalcn, Fgf14, Fbxo4, Rimoc1, Gm2093, Plcxd3, Osmr, Egflam, Gm16029, Gdnf, Ranbp3l, Dnajc21, Rai14, 4930556M19Rik, Rxfp3, Npr3, Gm5144, Golph3, Myo10, Ank, Gm49233, Dnah5, Gm32618, Tspyl5,
Matn2, Kcns2, Osr2, Snx31, Gm35167, Gm49097, Fzd6, ENSMUSG00000097875, Rims2, ENSMUSG00000097232, ENSMUSG00000097805, Rspo2, Tmem74, ENSMUSG00000060530, Mir1907, Med30, Mal2, Enpp2, Col14a1, ENSMUSG00000047807, 9130401M01Rik, Ntaq1, Fbxo32, Gm15943, Gm24041,
Adcy8, Efr3a, Dnaaf11, Khdrbs3, Dennd3, ENSMUSG00000099958, Mroh5, ENSMUSG00000093340, Ly6h, Mafa, Zfp707, ENSMUSG00000116120, Sack1h, Iqank1, Sharpin, Maf1, Ift27, Gm49694, C1qtnf6, Gm49490, ENSMUSG00000097085, Lgals1, Galr3, ENSMUSG00000116287, Micall1,
Pick1, Gm49486, Csnk1e, Tomm22, Pdgfb, Enthd1, Mchr1, Slc25a17, L3mbtl2, Zc3h7b, Cyp2d22, Gm20324, Tcf20, Gm29019, ENSMUSG00000116416, ENSMUSG00000075511, Tspo, Scube1, Mpped1, ENSMUSG00000116072, Shisal1, AU022754, Gm49539, Celsr1, ENSMUSG00000115880,
B230214G05Rik, Ttll8, Ppp6r2, Sbf1, ENSMUSG00000086602, Syt10, Alg10, Mir7648, Abcd2, Gm18685, Zcrb1, Pphln1, Twf1, Tmem117, Gm49173, Slc38a1, Pced1b, Amigo2, Hdac7, Cacnb3, Rnd1, Fkbp11, Kmt2d, C1ql4, Dnajc22,
Kcnh3, Faim2, Aqp5, Gm49474, Smagp, Scn8a, Tmdd1, AU021063, Gm49499, Krt80, Myg1, Sp7, ENSMUSG00000102297, Smug1, Zfp385a, Gm15885, Vasn, Nmral1, Abat, ENSMUSG00000116348, Emp2, Rmi2, Snx29, Gm15897, Mir193b,
Gm33155, Pdxdc1, Snai2, Ppm1f, Ube2l3, Smpd4, Ccdc74a, Fam246a, Rtn4r, Tango2, Cldn5, Parl, Dvl3, Gm16618, Camk2n2, Gm49607, Tmem41a, Igf2bp2, Snord2, ENSMUSG00000084439, Cldn1, Opa1, Gm26569, ENSMUSG00000101888, Tmem44,
Acap2, ENSMUSG00000116793, Heg1, Itgb5, Ccdc14, E130310I04Rik, Adcy5, Parp14, Parp9, Dtx3l, Slc15a2, Fstl1, Gpr156, Cfap91, B4galt4, Lsamp, Zbtb20, Zdhhc23, Ccdc80, Phldb2, Senp7, Filip1l, Cmss1, St3gal6, Epha6,
Epha3, ENSMUSG00000092599, Cadm2, Robo1, Gm49658, Gm49678, Gm30790, ENSMUSG00000102344, Gm49589, Mir155hg, Adamts5, Gm49696, Gm49708, Gm49709, Epcip, Olig2, Gm37016, Il10rb, Ifngr2, Tmem50b, Gm29805, Clic6, Mir802, ENSMUSG00000116822, Erg,
B3galt5, Pcp4, Bace2, C2cd2, A630089N07Rik, Tiam2, Dynlt1a, ENSMUSG00000116644, Tagap1, Cep43, Sft2d1, 4930506C21Rik, Gm49987, T, 4930452A19Rik, Gm24794, Slc22a3, ENSMUSG00000092577, Dll1, Gm7177, Zfp51, Gm49691, Zfp53, Gm50433, Zfp229

Transcription factor: Arnt2 (aryl hydrocarbon receptor nuclear translocator 2)
